Set: phosphate-containing compound metabolic process (GO:0006796)
Species: Danio rerio
Database: FishEnrichr library GO Biological Process 2018
Set type: genes annotated to a Gene Ontology biological process

Genes (51):
fam20ca, vegfaa, si:dkey-96f10, zgc:172295, gfpt2, ppa2, lpgat1, pfkfb2b, hdhd2, thnsl2, plppr3a, pfkfb2a, agpat5, plppr1, pfkfb1, ppa1b, gpib, fbp2, plppr5b, aptx, plpp3, si:dkey-25e12, plppr5a, gpia, pdxp,
plpp4, agpat4, LOC794598, plpp2b, shpk, agpat3, plppr4a, hint3, si:dkey-177p2, gfpt1, plpp5, ppa1a, plpp1a, plppr3b, vegfab, tollip, pfkfb3, fam20cb, fam20cl, g6pc1b, fam20b, lhpp, g6pc1a.1, fam20a, si:ch211-214p16,
plpp2a
